Disease: congenital myopathy 10B
Species: Mus musculus
Database: Alliance of Genome Resources disease annotations
Description: A congenital myopathy that is characterized by infantile- or childhood-onset myopathy, areflexia, dysphagia, and respiratory distress that usually requires nocturnal ventilation and that has material basis in homozygous or compound heterozygous mutation in the MEGF10 gene on chromosome 5q23. Biallelic mutation in the MEGF10 gene also causes a more severe congenital myopathy with overlapping features.
Identifier: DOID:0081345
Synonyms: CMYO10B; CMYP10B; congenital myopathy 10B, mild variant; myopathy, areflexia, respiratory distress, and dysphagia, early-onset, mild variant
Parent terms: is a autosomal recessive disease; is a congenital myopathy
Evidence codes: IEA electronic annotation

Associated genes (1):
- Megf10 (multiple EGF-like-domains 10): implicated via orthology, IEA based on MEGF10 (Hsa)
